Organism: Homo sapiens
Source: DisGeNET, all sources
Class: Sign or Symptom

Score below 0.1, mostly text-mined (15):
SNCA, CD40, CRP, DAO, FGF9, GBA1, NFKB1, PRKCD, ARHGEF7, NMNAT2, REM1, ASCC1, RTN4R, DAOA, H3P40

Disease: Prodromal Symptoms
UMLS: C3494358
